Organism: Homo sapiens
Source: Harmonizome dataset GeneRIF Biological Term Annotations
Set type: biological term
Association: gene-biological term associations from literature-supported statements describing functions of genes
Measurement: association by literature curation

Genes (35):
- ACVR2B (activin A receptor type 2B)
- ADCYAP1R1 (ADCYAP receptor type I)
- ADIPOQ (adiponectin, C1Q and collagen domain containing)
- BRCA1 (BRCA1 DNA repair associated)
- BRCA2 (BRCA2 DNA repair associated)
- CYP3A4 (cytochrome P450 family 3 subfamily A member 4)
- DEFB1 (defensin beta 1)
- FABP4 (fatty acid binding protein 4)
- FADS1 (fatty acid desaturase 1)
- FADS2 (fatty acid desaturase 2)
- FLT1 (fms related receptor tyrosine kinase 1)
- GNRH1 (gonadotropin releasing hormone 1)
- HOXA5 (homeobox A5)
- IGF2 (insulin like growth factor 2)
- IL1A (interleukin 1 alpha)
- KDR (kinase insert domain receptor)
- KISS1 (KiSS-1 metastasis suppressor)
- LEP (leptin)
- ORAI1 (ORAI calcium release-activated calcium modulator 1)
- OXT (oxytocin/neurophysin I prepropeptide)
- OXTR (oxytocin receptor)
- PLIN2 (perilipin 2)
- PRL (prolactin)
- PTEN (phosphatase and tensin homolog)
- PTHLH (parathyroid hormone like hormone)
- PTX3 (pentraxin 3)
- SERPINA1 (serpin family A member 1)
- SERPINA3 (serpin family A member 3)
- SMAD4 (SMAD family member 4)
- TFRC (transferrin receptor)
- TGFA (transforming growth factor alpha)
- TGFB1 (transforming growth factor beta 1)
- TGFBR3 (transforming growth factor beta receptor 3)
- TRIM33 (tripartite motif containing 33)
- VEGFA (vascular endothelial growth factor A)

Gene list: lactation
The secretion of milk by the mammary gland. (Gene Ontology, GO_0007595)
